Organism: Danio rerio
Source: FishEnrichr library GO Biological Process GeneRIF Predicted zscore
Set type: genes predicted for the term from their co-expression with genes already linked to it

Genes (61):
zfpm1, otol1a, meis1b, mef2aa, hbaa1, pcsk5a, kdm6bb, apln, atoh1a, vegfc, gfi1b, fgf10b, asic1a, mical2b, gata1a, dysf, twsg1a, lpp, ush1c, mmachc, mtf1, pax2a, myo6b, ldb2a, slc11a2,
hif1aa, adgrg1, slc17a8, gdnfa, hsf4, pth4, fgf23, nr5a1a, myh11a, fgf10a, ilk, ifng1r, lmo2, fli1, slc4a1b, rap1b, myb, spns2, blvrb, bmp16, kcng4b, rbm24a, tal1, aicda, s100s,
fam53b, jak2a, atp2b1a, csrnp1a, LOC100149700, fscn2b, nr5a2, flna, mcc, tmem41b, mthfd1a

Gene set: megakaryocyte development (GO:0035855)
